ALVEOLAR MACROPHAGE
Homo sapiens, Enrichr library ARCHS4 Tissues

Set type: genes most highly and specifically expressed in a cell line or tissue across uniformly processed public RNA-seq samples
Resource: http://amp.pharm.mssm.edu/archs4

Genes (2316):
KCNQ1, LRFN4, DCAF4L1, CTSB, RPA4, ZNF75BP, TPMTP2, SUMO2P15, MINK1, TTC7A, SELPLG, SERTAD1, CASP7, SUMO2P1, CPNE9, SSC4D, SLC26A5, G0S2, CFL1P5, HSPA1A, VDR, RPL29P30, ACE, PKD2L1, AREG,
XCR1, HTR5BP, CD1B, GPNMB, BATF2, DCSTAMP, MARK2P8, GPR152, ENPP7P10, TACR2, DUSP2, BIVM-ERCC5, VAV1, XCL1, ZNF697, F8, DOK2, KRT79, SETP3, PAIP1P1, SIRPB2, ZNF331, OTULINL, PDSS1P1, LPCAT2,
PSAP, TRGC1, MT1JP, HSPA8P20, RPL4P6, PRELID1P3, CYSLTR2, SLC7A7, CCDC83, TAF9BP1, HHAT, POU5F1P4, H2BC17, H2BP1, LY6G6C, TTC41P, ADRB2, CEACAM8, ANKRD62P1, KRT18P1, PMS2P6, SUSD1, TMEM86A, SYS1-DBNDD2, SLC29A3,
AGPAT4, COQ2, MGAT3, CNN2P9, NIP7P3, RAB31, NFE2L3, GTF3AP1, HSD3BP5, LRP1, DCLRE1CP1, EFR3A, DLC1, MITF, RUNX1, LEAP2, ITPR1, SCGB2B2, SRGN, CMPK2, MTND4P23, REL, AOC3, RAB11FIP1, RARRES1,
HNRNPKP4, DAPK1, METTL15P1, KLRC2, GJA9, OVOL1, NPM1P29, NDUFB4P11, TFRC, ADAMTS15, OR2A42, ZNF75A, HS3ST2, H1-5, HSPA7, CA2, GRIK1, SAMD9L, DAGLA, H2AZP4, SIDT2, VWA8, ACRBP, CTAGE6, CXCL5,
PAQR5, C1QL3, IDSP1, MPEG1, COQ10BP2, ZNF750, MTND5P32, PGM5, DOCK8, H4C1, ISY1-RAB43, GCNT1P1, AKAP5, C1QC, SPATA12, ITGA4, LDLRAD4, MANSC4, SIRPD, TPRG1, GPR151, CCR1, ADORA1, SLC16A6, S1PR4,
S100A8, YRDCP1, SHLD2P3, TNNI2, CCL4L2, PEBP1P3, MAP3K8, MMD, CNNM4, VPS25P1, ABCG2, IRAK3, MARK3P1, GADD45B, ZNF812P, MS4A14, P2RY14, OR6N1, MTFR2, SLC8A1, LSMEM2, SLC47A1, RTEL1P1, ADORA3, SETP11,
ARL4AP2, KNOP1P2, ATP5PBP1, ZCCHC2, HMGB1P7, HMOX1, NDUFAB1P1, MTCO2P11, TMEM217, CSNK1G2P1, SESN2, IGHEP2, MTND3P12, TNF, IL3, DENND2D, CACYBPP3, SPTBN5, SLC6A12, FCF1P5, HSD11B2, P2RY10, MARK3P3, MEMO1P1, MTND4P14,
FCGR1A, DCLRE1B, OR7E115P, ITGAL, DEFB1, ETF1P2, LGALS12, NAT8B, HRNR, RELL1, CHMP4BP1, KLF11, KRT18P31, IER5, CLEC10A, S100P, HBEGF, CYRIA, CTSS, IL6, ENPP7P14, DNAH1, BNIP3P40, PDK4, RBM43P1,
IFITM10, ULK4P2, CA15P2, CTSZ, RNASEL, CSNK1A1P1, RCC2P6, KLF3P1, P2RY12, M1AP, IRF5P1, DNAAF19, RPL7L1P10, TNFSF18, TCF3P1, FLT1P1, ITIH5, ADGB, STX16-NPEPL1, SLC19A1, POU5F1P6, SLFN12, TMEM150B, HNRNPA1P68, OR1J2,
SAMSN1, NXT2, LILRA4, RLN3, IGSF22, ABCA1, KRT8P33, MILR1, CCT5P1, KLHL10, FRAT2, NFKBIA, KRT18P5, CD93, FOSB, NUS1, CD300LF, PECAM1, CXCL10, PPIHP1, NEU4, MYL6BP1, ZBED6, CHCHD3P2, TAS2R43,
OR2A7, CXCL2, PTPDC1, HLA-DQA2, FAM91A3P, NDUFB1P2, RPL23AP40, PRELID3BP11, SAMTOR, NANOGP5, TAS2R31, TKTL2, CCR3, PSCA, SNX10, PDGFB, ZBTB1, FBXW11P1, CD300LB, ULK4, CASS4, ADAMTSL4, ERI1, SLC46A3, GALNT12,
MED26, GGT8P, ZNF300P1, BNIP3P29, ARHGAP10, RBMS1P1, SCN10A, SEMA3C, NAGA, RPL7P42, ARAP2, UBXN10, GPBAR1, BNIP3P8, TLR5, RAB11FIP1P1, ANKRD20A4P, SUMO1P1, CD83, GLULP3, LILRB1, CLCF1, RSPO3, IFIT6P, FCGR1BP,
GPAT3, ARRDC4, DPYS, OAS2, VMO1, PLXDC2, GNS, OR9A2, MTCO3P29, RPL31P58, OR13A1, OR2B2, PTCHD3P1, NPL, TMPPE, UBE2D3P2, TGFBI, KCNE3, DNASE2B, MB21D2, GLUL, HLA-DPA1, KRT18P37, TGM4, AKAP17BP,
RPS10P20, HK3, TRPV6, LGMNP1, RPS15AP16, DNM1P47, DDX43, OPLAH, DNAAF11, ELOA3BP, PEX7, SERPINA1, LPL, CLC, TAS2R15P, TMIGD3, DPPA5P4, TNFAIP3, GM2A, FCF1P8, RND3, HSPA8P3, NEUROG3, TBC1D12, CBX3P4,
HMGN1P2, PDSS1P2, SYTL3, CARD9, KLHDC7B, TSKS, LAPTM5, HLA-DOA, FDPSP3, OR1E1, STIMATE, PRSS21, FGD2, CDCA4P1, SLC1A7, CD1C, HLA-DRA, CYTIP, TMX2-CTNND1, IQSEC3, CCDC150P1, ZNF407, CAMP, DPEP2, IL9RP4,
ABCC3, CCT8L1P, HNRNPABP1, LRRC9, HMGB3P10, BRD7P4, CLCN4, PTAFR, IQCF2, CSF1R, MCCD1, H3C8, WFDC13, MMP13, REC114, CXCR3, CDH12P4, POGLUT2P1, FUOM, CRYBG3, CD101, DYRK3, ARHGAP6, H3C3, ARL15,
UNC5B, ZBTB42, MERTK, TBXAS1, FHAD1, ITLN1, TCN2, TBC1D4, PALD1, SETP10, HLA-DQB2, ITM2BP1, SLC25A47P1, HMGB3P21, FAM229A, CICP16, HSPA8P4, RPL15P4, AADACL3, NAALAD2, SERPINB3, HSP90AB4P, RAPSN, TAS2R64P, MACC1,
CSNK2A3, CTSC, SLC15A3, SLC25A47, MAP1LC3BP1, FGL2, PLEK, KCNMA1, GOLGA5P1, NAPSB, NEPNP, CCL17, DNAJB1, ZNF726, PHB1P12, SH2D4B, RNF225, STMN1P1, SAMHD1, PCDHGA12, CXCL1, SLA, NLRC4, PI4K2A, ALG10,
FERP1, ACER3, MARK2P17, OTOF, CR1, DAPP1, LCP1, CELA2B, SLC25A6P3, FCF1P1, ATP10A, OFD1P17, CLDN24, OSBPL11, BZW1P1, CD274, FBP1, SH2B2, TSPYL6, NT5DC4, FAM186B, HLA-DMA, KCNA3, PLAAT5, TAS2R20,
FAM231B, ALDH7A1P1, OPN3, GPD1, LY75-CD302, SSMEM1, SERPIND1, ZBTB8OSP1, GPR153, IPMK, SP140, CALM2P2, FKBP6, FBXL9P, KRT18P22, TDRD6, FGF10, EDEM2, KLHL6, NUTM2D, IGSF6, MTND3P23, FOLR3, HOXA2, GBGT1,
PRSS33, ATP5MFP6, TPM3P7, ARHGAP31, OR52I1, CICP3, SPINK7, DCAF13P3, INSYN2B, LYZ, RAP1AP, STX19, CLPB, PARP9, SMG1P5, EIF1P4, NMD3P1, SHLD2P2, FOLR1, ARHGEF35, OR7E100P, PLD2, TNFSF9, RBM22P4, RPL32P1,
RPL21P121, ERVFRD-1, NRSN1, HEXB, OR11M1P, GEMIN8P4, GTF2IP14, ATP5PBP5, H2BC10, TLR9, CCL24, ALDH1A2, IFNG, SLC67A1-AS, AHR, PKHD1, RPS3AP24, FOXI1, PPIEL, ZEB2, INHBA, IFT70A, MSRB1, CD2, FMNL2,
LHFPL2, OR2A1, TEX101, MCEMP1, BNIP3P4, HSPH1, MTND5P19, FCGR2A, H3C15, ARL4AP1, PDE6H, TAS2R39, SERPINA9, CXCL11, EIF1AXP2, RGCC, DHX40P1, OFD1P6Y, BNIP3P39, H2AC17, MICAL2, PTX3, CAPN11, RPL17P40, IGSF10,
PFKFB4, CXCR6, NPHS1, FAM89A, RPL7P46, TSNAX-DISC1, ST14, ABL2, DDO, TRBV28, ADIG, MTCYBP14, CD1D, LACC1, CD163, PLCB2, CYP4A22, IL7, FTLP8, SLC39A12, ITGB1BP2, LAIR1, VN2R10P, ITGA5, OSGIN2,
CEP295NL, KCNE1, BACH1, RPS7P15, SASH3, BST1, ORM2, GLIPR2, PTTG3P, GPR75, LILRB4, CDKN1A, PHB1P2, MRPL57P8, FLVCR2, TRIM34, MTCO1P1, OR8G5, MANBA, SEMA4A, CYCSP52, MTND4LP7, C1QA, IGHV3-29, EGR4,
DLX4, LGALS9, DNAJB1P1, EREG, C3AR1, H2BC18, FPR1, RGPD8, AVPI1, TAS2R63P, OR7A17, SLC2A9, TRIM25, THAP2, LOXL3, SPOCD1, MUC16, KSR1, CCR6, TMTC2, CCR8, RPL34P23, PWP2, DNAJA4, OR55B1P,
CNGA4, NDUFB5P1, PNLDC1, KCTD9P4, TIMM9P1, TAGAP, TAS2R19, NEDD8-MDP1, PAX8, ATP4B, NCEH1, MEIS3P1, NDUFB4P10, TRIM36, KRT85, CYP4F2, PPIC, LINC00431, MPZL2, THBD, CCL3L3, CCL23, SETP20, HMGB3P9, DLX3,
SMLR1, PPARG, PIP5K1P1, TRPC6, SLC36A1, CENPUP2, TANC2, NCF2, B3GNT5, OR6A2, RGPD2, TMED11P, GPR137B, TCF19, TPRX1, TRBV8-2, CA15P1, LPXN, NR4A2, TIPE2, TM6SF1, EIF2S2P5, PTGER3, ARMC3, C1DP5,
FTCDNL1, PDSS1, APOC2, SLC31A2, RPL7P21, C8B, SIGLEC12, TREML4, TRIB1, SIGLEC6, IFIT1P1, DZIP1L, HLA-DRB3, DNAJC19P5, KCNG2, UBASH3A, MYO7B, UCN2, RAB4B-EGLN2, CISH, SIGLEC16, P2RX1, SRRM1P3, SIK1, TUBB8B,
ITPRIP, CR1L, CASP1P2, OMD, PRDX2P3, LMOD2, KARS1P3, GCA, GBP1, LRRIQ4, ENPP3, GPR61, APBB3, ADAP2, SDCBPP2, PIK3R6, PLXND1, SMG1P7, KIF24, OR52I2, EIF2AP4, TRPM2, PLA1A, HLA-DMB, MARCO,
CDCP1, CD80, CLEC5A, CXCL3, ALOX12P1, CSRNP1, DHX58, IL7R, RYR1, CLEC4F, SLC11A1, SERPINA12, FNDC7, CICP20, PPP1R15B, CCL2, RPL35P6, MSR1, HADHAP1, SYNJ1, ATP6V0CP1, CYP19A1, LDHD, PAOX, CCNJP2,
RASSF5, ZFAT, AK3P5, GBX1, MTCO1P17, TGFBR2, GAPDHP52, RPL7AP64, MYO5BP2, IMMP1LP1, GCSHP5, CLEC4D, RPS17P13, LGALS3, IQSEC2, JUN, CCL13, PDK3, TDO2, OR12D3, AVPR2, RLIMP1, E2F3P1, CYCSP29, TBC1D2,
RPSAP16, FCRL1, BEND3P1, RPS6KA1, THBS1, RAB44, SHMT1P1, RIPK2, TTC21A, CCL8, ADTRP, DOCK11P1, RPL23AP67, NR4A3, PCOLCE2, RDH12, JPH4, HERC6, RPS2P39, MMP19, HNRNPMP1, TLDC2, CXCR2P1, TDRD7, GPR65,
DHDH, MRPS18AP1, STIMATE-MUSTN1, CTBS, CLEC4A, RSAD2, MTMR10, USP41P, ITPR2, ELF4, SIPA1L2, RPL14P1, CD5, MAPK6P3, BEND3P2, CICP5, RPL3P6, HMGB1P14, AOAH, TIMM9P2, RPL5P24, PLA2G12AP1, FNTAP2, MOB3B, MFSD1,
HERC2P10, EFCAB8, OSM, CTAGE8, CRIPTOP6, BRI3BPP1, FRAT1, RPS18P1, CTSH, RPL36AP48, AMZ1, ITGB2, KRT12, MYO1G, HLA-DQB1, CD9, RUFY4, CBX5P1, PTPRJ, ATP6V1G1P6, TYROBP, BTN2A2, IL1R2, CXCL16, TEC,
TIAM1, SLFN14, TMEM95, KLRB1, ACSM5P1, RPS3P7, OR6K4P, PTGS2, ADAM17, ALAS1, HNMT, MAFB, ATG12P2, ART1, ARGFXP2, CHRNG, EIF4EP1, CLIC4P1, P2RY13, EFCAB13, DDX3P1, ALK, OSTF1, SPATC1, PHACTR2P1,
RPL31P47, ST13P16, TRPM5, TRBV27, HCAR2, KRT18P63, ST13P21, LIPM, KCNJ1, PRKAG3, AIFM3, RNF19B, KCNA10, ZNF438, KRT78, KRT8P46, LSMEM1, CDH23, RNF213, ZNF699, CDC42EP3P1, SLFNL1, BRCA2, OTUD1, DUTP1,
SEC16B, PPBPP2, SPATA22, H2AC16, FCGR3A, PPP3R2, RCBTB2P1, RAB5CP1, FAM3B, CDYL2, HLA-DRB1, RALGAPA1P1, SLC25A18, ACSM1, COL8A2, CYBB, AKIRIN1P2, DSE, SPI1, RGS17P1, CCR5, RHOXF1P1, SGPP1, SFMBT2, KRT8P44,
METTL21C, ENTPD7, TGFA, IL1A, GALR2, PLAU, H2AC4, ENTPD8, CORO7-PAM16, HLA-DRB4, CLEC4E, THEMIS3P, CFAP184, ABI3, IER3, OGFOD1P1, PKD1L1, SIRPA, CCRL2, PMP22, ASB13, AMD1P1, FAM86C2P, FCGRT, STS,
ZBTB7C, PHLDA1, PLA2G7, CABLES1, CEACAM3, GAPT, SLC28A3, EIF2AK3, SLC19A3, TRGC2, OR2D3, HCK, DPPA2P4, KCNC3, SLC27A3, SNTB1, CD53, PIK3R5, NSUN7, CD207, TRPV4, SDAD1P1, IPCEF1, TATDN2P1, RPL18P10,
SYCP2L, VN2R17P, PSMD8P1, PFN1P6, SLC49A4, ME1, NRP1, CD109, HORMAD1, GCM2, CCDC74BP1, TMEM176B, QRSL1P3, CLEC12B, ADGRE5, CCSAP, A4GNT, IL26, GCNT1P3, ELOCP31, OR52K1, ADGRE4P, UBE2V2P4, EQTN, LONRF3,
ALOX5AP, INSYN2A, DOCK10, GCNT7, CFAP100, SLFN11, PHB1P15, CEBPA, OLR1, OPRL1, CPEB3, EGR2, LY96, H3C2, SLAMF8, FBXO10, IL36R, ACOT4, SPATA31E1, IL17RB, IFIH1, H2BC13, CD1A, CALHM3, CHIT1,
UMODL1, CIMAP1A, ITIH3, HORMAD2, KBTBD11-OT1, ZNF727, PARP10, MIPEP, CD69, SIGLEC14, LOC102723475, TRBV7-3, RPL7P17, C2, NLRX1, TRPC5OS, ACSL1, DHRS4L1, TMED5, ZNF460, CHRNA10, CYP1A1, H2BC11, RPL9P29, BTK,
GIMAP3P, OMG, IL37, HSPA1L, OTUD4P1, RPL23AP1, SETP5, ISG15, PZP, TDRD15, PAICSP5, ITGAM, SVIL, KAZALD1, RPL23AP30, FOS, RPS20P15, CCNB2P1, FCGR2C, PRSS36, SH2B3, DUTP7, NUDT19P4, TP53TG5, ZNF267,
CNTF, H2AC21, MS4A7, RAD17P2, RPSAP48, CCNB3, MTCYBP23, ENPP7P12, CCIN, PARVG, RPS2P44, MTMR8, RPL7AP65, PLCG2, NME9, IFI44, TRAPPC10, APOC4-APOC2, PDZD9, OAS3, FAM217A, MXD1, H2BP2, HSF5, EPB41L3,
ACOX3, EML4, BCAS2P2, SNX18P9, KBTBD8, RHOQP1, H2BC7, UGT2A1, AP5B1, TCHH, FTH1P25, BNIP3P11, RPL3P4, NAT1, ELOVL3, VHLL, PRKCE, RAB7B, GVINP1, RPL13P4, TYRO3P, XKR7, CSF2RB, IFNLR1, TMEM255A,
STON1, LY86, ADAM20, TATDN2P2, LFNG, SVIL2P, LDHAP2, CYCSP2, SACK1A, DDI1, ANKRD26P4, GIMAP6, PIGFP2, CRH, BMS1P3, TMEM14EP, IL9R, MARK2P6, SENP3-EIF4A1, HAL, VPS26BP1, PGAM1P11, MCL1, DOCK2, CAPNS2,
B3GALNT1P1, ACTG1P12, SQOR, RIPK3, APOBR, RBM47, TMEM102, TRPV2, SLC25A2, SMG1P4, MGAT4A, A4GALT, DUSP1, RIMBP3B, SOAT1, SLC46A2, RPL30P2, ADRB3, HNRNPA1P49, ZNF597, UBASH3B, OR7M1P, MSANTD3-TMEFF1, HTATSF1P2, ADRA2B,
FABP7P1, OASL, ERF, NCKAP1L, LILRB2, KRT18P7, EGR3, SIRPB1, KLHL29, TMPRSS11E, ALG1L13P, PTTG1P1, SMG1P2, NFKBID, UBE2E2, MMP14, IFNWP2, MTND5P27, PLAUR, CELF6, ZBTB2, GARIN1A, CLDN23, SLC10A1, DCANP1,
BMF, ZNF602P, RGSL1, EIF4BP5, RBMS2P1, STAB1, PLET1, ECEL1P3, LILRA1, RBBP4P2, OR7E110P, SLC8B1, CLEC6A, ZNF511-PRAP1, IL1RN, ARHGEF10L, CPED1, RTEL1, LAMA1, PHOX2A, DOCK11, ADGRG3, HCAR3, SFR1P1, SIGLEC11,
H4C6, RAB42, COLEC12, SCGB1C1, CREG1, GPR79P, OSTCP1, HIGD1AP8, VSIG4, ZNF804A, GSTT2B, AKR1C7P, NDUFB4P1, ANO5, KRR1P1, KRT18P57, FBXL14, CFAP161, CMKLR1, ABHD5, SLC7A5P1, ZAR1L, PCNPP1, CATSPER1, SPRED1,
LILRA6, UBE2CP1, TAS1R3, OR1K1, NRROS, CLEC7A, MAP3K5, PDCD6IPP1, ZNF415P1, KMO, H2AB1, MAN2B1, PLK2, LMNA, ZNF792, CD200R1, TLR2, FKBP15, MARCKSL1P1, EHD4, RPL18AP2, NUP210L, CDK3, GSTO3P, NUFIP2,
RASGEF1B, PELI3, BHLHE41, MAB21L2, ENPP7P6, PADI2, MTHFD1L, ADCY7, DDX18P5, NPM1P26, GCNT2P1, MGAT5, PDGFD, DPRXP5, RPS26P43, SLC71A2, MSNP1, ITGAX, IL1B, OPRK1, SLC25A24, UNC5A, HNRNPA3P15, C4orf33, CLIP4,
TFCP2L1, FBXO47, SNX32, ZSWIM3, JAML, RNASE6, AKR1C6P, SPN, COX6CP10, SERPINB2, ANOS1, XK, SEBOX, IFNA5, METRNL, YES1P1, RPL23AP70, SGK1, BMP8A, GMIP, PPP1R3D, ANKRD36BP1, SLC9A7P1, LRRC74A, TREM2,
AGGF1P2, ZC3H12A, ACTRT3, DOCK4, DPYD, HNRNPH1P1, KCNS1, ZFP92, CHRM4, SAMD13, DDX10P1, ATXN3L, CHCHD4P5, SOCS3, CDC42BPB, SMG1P6, GBP7, OR10A5, CD300C, NR1H3, IDO1, C9, NDUFB5P2, CAP2P1, TMEM72,
HASPIN, CD14, SETP22, PCED1B, VTN, GAPDHP14, ELK2AP, RPS16P5, PDE1B, AMIGO3, PGAM1P6, TAS2R42, GABRA4, SLC7A8, FOLR2, SAMD11P1, RPL12P44, SLC9A8, PWWP2B, CLEC1B, EXOC3L1, STAC, SNRPCP4, PPP2R2DP1, CD180,
IL10RA, MTND5P15, ICAM1, GRK3, RPL19P14, BTBD6P1, TSPEAR, MGAM, SMG1P1, GPD2, HNRNPRP1, CICP26, ZXDB, OR7E7P, NOD2, NCAPGP1, PDHA1P1, HLA-DRB6, DHH, RPS3P2, BOLA3P4, HDC, ZNF367, RTEL1-TNFRSF6B, SMAD7,
TNPO1P1, KLRC4-KLRK1, FIG4, OR10AA1P, UCP3, PGAM1P7, DQX1, TRPC5, RGS18, TRGV8, TMEM200B, RPL7L1P3, LRRC69, RPL21P23, TLR6, EIF4E2P1, MTCO3P23, CHRNE, MED28P1, MAP2K4P1, ZMYND15, ADAM15, SLC22A14, GIMAP4, WDR49,
RBM44, CYP1B1, ITGB7, FPR2, TRGV6, LGALS2, PHF5AP1, ANKRD18EP, ZNF831, MFSD2A, RPL23AP50, PDGFC, TLR8, NDUFAF4P4, RWDD4P1, CHRNA1, OR6L2P, RPL21P3, LAP3P2, ATG4A, PLIN2, BIRC7, TSPO2, H2BC3, CMAHP,
CDC42P1, NLRP14, LIPN, AKR1C8, IL3RA, EID3, CIITA, IL27, HMGB3P14, CTSL, AKR1E2, ARMCX7P, HPGDS, TAS2R50, GPR179, FES, GLT1D1, MS4A4A, HLA-DPB2, PI4K2B, KCTD17, CCDC17, CPEB2, CCR2, PDE4B,
ULK4P1, SLC38A12, HSPE1P13, RPS20P4, AGRP, LEKR1, VSIG10L, OR52K3P, RPL26P9, ARF1P2, MOGAT1, BZW1P2, MEGF11, PXT1, FGR, PRELID3BP7, SGMS1, NUTM2E, MDFIC, LRGUK, CEACAM21, DNAJC6, OVOL3, NAMPTP1, RAB5CP2,
ZNF80, TLK1P1, SLC22A15, GGA2, HK2, RPL36AP15, HTR2B, RAB39A, SLC10A5P1, CD4, SIGLEC17P, FAM204BP, TCAF1P1, ELL2P1, PFKFB1, TRHDE, MYOZ1, NHLRC3, DYNLT4, RPS12P28, AMIGO2, HCST, RARA, PNPLA6, BRD9P2,
ATF3, RGS13, SLC26A1, HMGN2P20, CSF1, DEDD2, ARHGEF34P, CRIP1, CES1P1, GIMAP1-GIMAP5, SH3BP4, RMDN3, MAF, RPL34P21, PNPT1P1, KIF16B, USP50, NABP1, TTLL13, DDX18P1, SOWAHD, MARCHF1, PILRA, KCTD9P1, SLC6A6,
MAML2, IL19, AXL, RNF224, GAPDHP51, MTCO3P19, CLECL1, LY75, RTP4, CCT4P1, FABP5P5, IFIT3, FN1, IRS2, DTX2P1, MAP3K19, AKR1B10P2, H2AC8, STON1-GTF2A1L, IFT70B, NR4A1, NDUFB9P1, TDRD9, DHRS9, CCL7,
RPL23AP36, LIN7A, AQP3, RPL21P136, AMZ2P2, CES1, TATDN1P1, CSDC2, ALOX15, PTGER4, H2AC13, TEDC1, SPATA2L, SF3A3P1, KLHL15, GCSHP3, TNRC18P1, H3C1, TNFSF13, NT5C1B-RDH14, CD48, MMP12, NFKBIZ, CTSD, SYK,
TMEM170B, SIGLEC1, PPEF2, OCLM, ECSCR, CYP4F25P, FCGR2B, WDR45BP1, TSPAN15, DTX4, LILRA3, RAPGEF1, FABP4, CCNG1P1, KRT8P25, BMP2K, CSKMT, SMAD6, ZNF185, DENND1B, TLR4, TREML3P, LILRB5, CXCR1, EPSTI1,
IL1RAP, CIMAP1B, FDX1, THAP12P1, IL18, GPR84, CCL3, RAD51AP1P1, RGPD1, PIGY, KRT8P36, SLC19A2, SLC22A13, KLF6, TAS2R46, H2AC18, NCF1B, GUCY2F, CD68, EEIG2, RPL27P12, SORT1, SLC37A2, SIGLEC22P, YBX1P3,
H1-3, NUDT13, KRT18P39, TNS3, LRRC37A15P, SRGAP2D, TYMP, COX6CP13, LRRC8C, TLR7, LRRC63, OR52K2, RYKP1, IL4I1, ACSL5, CPVL, MS4A6A, MYD88, FFAR4, TCEA1P4, ARHGAP30, PARP12, MAP3K1, UBE2FP1, SECTM1,
TUBB1, IRF5, ZNF324B, TLR1, CHML, KRT8P50, RNF126P1, NANOGP2, H3C10, MBOAT1, WDFY4, RHOU, RPL29P14, MRC1, RPL38P3, SNX29P1, PROS1, GCHFR, CCL18, NUTM2G, TIFAB, TMEM51, IFNA1, CD72, CYP27B1,
ZNF75D, NPIPB9, H2AC12, GPR183, AMDHD2, KLF4, CES1P2, ALDH1A1, ITIH4, ALOX12, PRDX3P2, CIMAP1C, RPSAP51, RPL23AP64, CLEC12A, IFI44L, FRRS1, TMA16P2, SETD9, TBC1D22B, LRRTM2, DLEU7, PCSK9, WNT4, P2RY1,
DRD5, IL9RP3, MS4A6E, SCD, ABHD2, SUMO2P8, CSTA, SLC22A1, MTRF1LP1, POU5F1P5, BTG1P1, NOD1, H2BC4, RAB20, C7orf57, PA2G4P4, HLA-DQA1, ARHGEF28, KCNA2, KRT8P45, CRACR2B, WDSUB1, ASPHD2, KRT18P61, TIPARP,
IFI27, ATP5PDP4, GHSR, WFIKKN2, NLRP3, SLC2A3P2, ARHGAP18, MTHFD1P1, ULBP2, CENPA, BMP2KL, GLULP5, BTBD18, PTGES3P1, BNIP3P42, RRN3P2, SDCBPP1, FNDC3CP, HSPA1B, PRELID2P1, FDX1P1, PP2D1, DPPA2P1, CHP2, TULP2,
ESR1, RAF1P1, SLC25A25, PPM1M, RETN, OPN1SW, CDC42P4, SH3TC1, BCL2A1, ALPK3, POLR3DP1, CD300E, PM20D1, MISFA, APOC1, CTNS, RNF144B, IFNK, ASB2, SLC25A52, FDPSP7, PRMT9, TMPRSS9, SGMS2, HOXB6,
DAB2, IL18RAP, LTK, GPCPD1, SPR, PSMD10P3, GRIN3A, WDR74, CASP5, LRRC25, MTCO1P4, TMEM52B, KRT8P12, PLBD1, HSD11B1, NFIL3, NXF3, SOX15, YBX1P4, GCH1, H2AZP1, LTA4H, SLAMF9, SYF2P2, RAD23BP3,
CCDC190, CXCL8, SERPINE3, VASH1, PLAC9, KLHL11, RBM11, SLC2A3P1, DISP1, NPHP4, PLEKHG7, GFRA2, PKD1L3, CRYBA1, CASP1, FDPSP2, KCNK13, TTLL11, TPPP, TNFSF12, MME, ADPRH, CD209, RPL23AP11, HAVCR2,
MFSD1P1, ZFYVE26, FCF1P7, PRRT4, BLOC1S5-TXNDC5, KCNK7, GPA33, CREBL2, ENPP7P1, GAB3, SMIM9, H3C14, PDCD1LG2, SDHCP3, ADGRE1, PLSCR2, PGAM5P1, MC1R, KRT18P4, RELT, RPS23P8, SIGLEC18P, NFKBIE, COP1P1, HIC2,
LATS2, FPGT, BLNK, LIPA, ICOS, PMS2P9, MTCO2P27, HSPA6, SLC34A3, PIK3CG, CTAGE4, RPS4XP14, NCR3LG1, RCC2P4, NFAM1, PLCL1, TEX14, PLA2G4A, PRDX3P1, FCGR3B, EPB41L1, CORO1C, GK, FOSL2, DDX60,
ALG1L1P, H4C5, NCF4, THAP10, WDR81, SCN11A, DMXL2, SUCNR1, CYP2D8P, LDHAL6B, ARPC3P1, FAM216B, BNIP3P38, GSAP, MCCD1P2, NAMPT, GAS2L3, SPSB2, CD5L, MRPL37P1, CYP4A11, TAMALIN, MLPH, ZNF366, CXCL9,
AKR1C5P, PDE8A, ACP5, STEAP3, ADORA2B, PTPN22, THEMIS2, HSPE1P27, MTND5P14, CTSLP8, ZDHHC4P1, ACVRL1, PDLIM1P4, CDS1, FPR3, MTND4P32, GP6, PIGHP1, ENPP4, ALOX5, FMO4, GPR34, ANKRD22, PDE4A, ATOSB,
SHTN1, CD1E, MASTL, ASS1P12, MARVELD1, SIGLEC9, H4C2, KCTD12, PIWIL4, KYNUP1, TOR1B, ZXDA, FGD5, PRMT1P1, ADGRE3, PHB1P13, ANGPT4, MYOF, RPL23AP23, GGTA1P, ATP6V0E1P1, SF3A3P2, CD163L1, GIMAP8, KLHDC8B,
MYO1H, AWAT2, H3C7, OR51R1P, HCRTR1, XKR3, DPRXP1, TGIF2P1, ABCG1, NSFP1, YY1P1, GPR149, PSMD4P1, BTF3P12, CEP72, PLGLB2, AXDND1, BLZF2P, RETREG1, GMNC, TMEM88, SOCS5P4, APOL4, DNM1P34, MAP2K1P1,
YRDCP2, MKRN5P, DENND4C, CCL20, AMELX, H3C13, POU1F1, DNAJC5B, GNA15, PTPRC, ARHGEF5, EEF1A1P32, STAC3, PPP1R26P1, BNIP3P13, NAP1L4P1, PSMD10P1, THEMIS, NRBF2P5, HIGD2B, PRSS41, MTND5P2, DBIP2, SBK3, NRL,
CBX3P5, SEPTIN7P6, TAF5L, SLC4A9, HSD3B7, TREM1, SETP17, KRT8P42, C5AR1, DDI2, IRF8, KCNAB1, ACKR3, CHRNA3, CTAGE1, NONOP2, TVP23CP1, MYO7A, MUC5B, GLDN, RBPMSLP, CATSPER3, KL, OR5B21, PRSS51,
MARK2P9, SLAMF1, TRIM51EP, GPRIN3, METTL21AP1, GNGT2, KIRREL2, PIK3AP1, GLUD1P3, ELOA2, PLSCR1, TICAM2, OR6K3, MNDA, PLEKHA3P1, CCDC15, FUCA1, GLA, RXFP2, FCER1A, SLC31A1P1, OTUB2, IFI30, TRBV7-2, SLC2A3P4,
CACNA2D4, CYP27A1, RHOT1P1, CHRM3, RBBP8P1, LRRK2, GRIFIN, CYP3A7, TFDP3, RPL7P14, KLHL2, LRRC18, C1QB, H2BC14, ACOT1, KRT8P29, MTND4P15, KRT18P34, IFNA20P, NEK6, LILRB3, SPRY3, CLEC1A, HLA-DPA2, MYH16,
NR1D2, SLC49A3, ZBED10P, CORO6, MOB3C, PCNPP5, PAG1, TNFAIP6, UTS2B, IKZF2, UBE2L4, MROH6, MTAPP1, TGM2, GAPDHP25, ZBTB12BP, RNF32, ACSM5, OSCAR, TRPC6P1, RGS1, TIGD2, THAP12P7, CFAP43, CLIC4,
QRFP, EMILIN2, PLEKHO2, SPTLC1P1, EEF1DP3, NBPF2P, IFIT2, HCG4B, CRTAM, UHRF2P1, PRDM1, ANKRD30BL, GRN, THA1P, RGPD4, DDX60L, STK11IP, NT5CP1, RASAL2, GAPDHP76, DCDC2B, SERPINI2, DUSP5, ST6GALNAC2, AK4P1,
SRP72P2, SNAI1, LRP5L, TRIM51, LDC1P, OSTCP8, CENPCP1, LIMS4, EPAS1, DDX55P1, F13A1, HMGB1P23, HUS1B, TMEM74B, WFDC3, RPS12P20, ARL14EPL, H4C4, IL31, SLC22A4, EDDM3CP, SNX20, MTCYBP3, BRCC3P1, PGBD3,
LAIR2, EVI2B, LDHAL6FP, HNRNPCP1, IFNE, FCRL6, SAMM50P1, AOC2, ELOA3P, ANGPTL3, NEK11, STX11, ATP8A2P2, KRTAP3-1, RPP25, COX6CP14, GBP5, GSN, POLRMTP1, C8A, ASTL, CD86, LMAN1L, SAPCD2P3, HPGD,
B3GALT2, ATP6V0D2, ARHGAP24, RPS26P21, SLCO4C1, H3-7, IGLVI-63, PPP1R1AP1, OVCH1, FCER1G, OR13D3P, BATF3, TAS2R30, STAP1, CCL4, ACP2, S100A9, CTLA4, HOXA1, USP18, GTF2IRD1P1, GPR52, E2F7, TRPC2, H3C12,
HERC5, GOLGA2P4, POR, GPR33, CAPG, CHRNA2, PTPN20CP, FKBP4P6, SMC1B, TBC1D9, PRKCD, MRPL53P1, GTF2IP5, CH25H, MIP, SLC47A1P1, SLCO2B1, SLC45A4, SNRPCP19, FCGR1CP, OR2A9P, TFEC, DUX4, TAS2R13, RAB38,
H3C11, PTPRO, MPRIPP1, PLA2G15, CIAO2AP2, CBX1P2, LPAR3, PLB1, UTS2, ACTG1P14, OR1L8, GARIN4, ANXA2P2, TNFAIP2, CICP14, RAB43P1
